GO term: bile acid transmembrane transporter activity
Species: Rattus norvegicus
Database: Gene Ontology annotations
Description: Enables the transfer of bile acid from one side of a membrane to the other. Bile acids are any of a group of steroid carboxylic acids occurring in bile, where they are present as the sodium salts of their amides with glycine or taurine.
Identifier: GO:0015125
Parent terms: is a carboxylic acid transmembrane transporter activity; is a lipid transmembrane transporter activity
Child terms with annotated genes: bile acid:sodium symporter activity (6); canalicular bile acid transmembrane transporter activity (1); ABC-type bile acid transporter activity (3)
Aspect: molecular function
Evidence codes: IBA biological aspect of ancestor; IDA direct assay; IEA electronic annotation; IMP mutant phenotype; ISO sequence orthology; ISS sequence or structural similarity

Genes annotated directly (9):
- Slc10a1 (solute carrier family 10 member 1): enables, IDA PMID:15297262; IEA; ISO
- Slc10a7 (solute carrier family 10, member 7): enables, ISS
- Abcb11 (ATP binding cassette subfamily B member 11): enables, IMP PMID:17082223; IMP PMID:20398791; ISO
- Slco1a5 (solute carrier organic anion transporter family, member 1A5): enables, IDA PMID:11093941; IBA
- Slc51b (SLC51 subunit beta): contributes to, IEA; ISO | enables, ISO
- Slc51a (solute carrier family 51 member A): contributes to, ISO | enables, ISO
- Slco1c1 (solute carrier organic anion transporter family, member 1c1): enables, IDA PMID:11981753; IBA
- Ceacam1 (CEA cell adhesion molecule 1): enables, IDA PMID:7518458
- Slco1b2 (solute carrier organic anion transporter family member 1B2): enables, IDA PMID:10500057; IBA

Genes annotated directly: enables, IBA (4):
- Slco1a1 (solute carrier organic anion transporter family, member 1a1)
- Slco1a4 (solute carrier organic anion transporter family, member 1a4)
- Slco1a6 (solute carrier organic anion transporter family, member 1a6)
- Slco1a8 (solute carrier organic anion transporter family, member 1a8)

Further genes annotated to more specific terms (7):
Abcc3, Slc10a6, Slc10a5, Slc10a2, Abcc4, Slc10a3, Slc10a4
